Organism: Homo sapiens
Source: DisGeNET, all sources
Class: Disease or Syndrome

Score 0.3 or more (1):
SCN5A

Score 0.1 to 0.3 (10):
- BRAF (B-Raf proto-oncogene, serine/threonine kinase)
- NKX2-5 (NK2 homeobox 5)
- GPC4 (glypican 4)
- GLA (galactosidase alpha)
- GPC3 (glypican 3)
- PTPN11 (protein tyrosine phosphatase non-receptor type 11)
- RAF1 (Raf-1 proto-oncogene, serine/threonine kinase)
- SCN1B (sodium voltage-gated channel beta subunit 1)
- CTNNA3 (catenin alpha 3)
- TRPM4 (transient receptor potential cation channel subfamily M member 4)

Score below 0.1, mostly text-mined (1):
- NPRL3 (NPR3 like, GATOR1 complex subunit)

Disease: Bundle-Branch Block
UMLS: C0006384
